# Mental Impairment

Organism: Homo sapiens
Source: Harmonizome dataset DisGeNET Gene-Disease Associations
Set type: disease
Association: gene-disease associations curated from genetic association studies
Measurement: genetic association by data aggregation from genome-wide association and other genetic association studies

Genes (62):
ADNP, AGPAT2, APOE, ARG1, ARID1B, ARSD, ASXL3, ATRX, BDNF, BSCL2, CACNA1A, CACNA1G, CHL1, CNTNAP2, CPEB1, CYP3A4, DLG3, DLG4, DMD, DYRK1A, EP300, FA2H, FMR1, FOXC2, FOXG1,
GABARAP, GBA2, GCG, GPNMB, GPS2, GRIN2B, HDAC4, HERC1, HRAS, KCNH4, KLHL15, KMT2A, KMT2E, LAMA2, MAOA, MAOB, MEF2C, NEXMIF, NOS3, NSD1, NSD2, NUFIP2, PAH, PITX3, RELN,
SCN2A, SLC2A1, SLC9A6, SPG11, STAT5B, TAFA2, TCF12, TUBB, TUBB4A, UBA5, VCX, VPS13B

Link: https://www.disgenet.org/browser/0/1/0/C0683322
